Gene list: TG(18:1(11Z)/20:2n6/o-18:0)
Species: Homo sapiens
Database: Harmonizome dataset HMDB Metabolites of Enzymes
Link: http://www.hmdb.ca/metabolites/HMDB49449
Set type: metabolite
Association: protein-metabolite associations by manual literature curation
Measurement: association by literature curation

Genes (34):
APOA1 APOA4 APOA5 APOB APOC3 APOE CD36 CEL CES1 CETP CPT1A CPT1B CPT2 DGAT1 DGAT2 LIPA LIPC LIPE LIPF LIPG LPL MGLL MOGAT1 MOGAT2 MOGAT3
MTTP P4HB PLB1 PNLIP PNLIPRP1 PNLIPRP2 PNPLA3 PNPLA4 SLC27A1
